Disease: congenital myasthenic syndrome 7
Species: Rattus norvegicus
Database: Rat Genome Database disease ontology annotations
Description: A congenital myasthenic syndrome characterized by autosomal dominant inheritance of presynaptic defects with onset of symptoms in early childhood that has material basis in heterozygous mutation in the SYT2 gene on chromosome 1q32.
Identifier: DOID:0110659
Synonyms: CMS7; congenital myasthenic syndrome 7 presynaptic; congenital presynaptic myasthenic syndrome with or without motor neuropathy; MYSPC
Parent terms: is a autosomal dominant disease; is a congenital myasthenic syndrome
Evidence codes: ISO sequence orthology

Genes annotated directly (1):
- Syt2 (synaptotagmin 2): ISO from OMIM; ISO from ClinVar PMID:25192047
